Organism: Mus musculus
Source: CellMarker 2.0
Tissue: Meninge
Condition: normal

Marker genes (10):
- Cd74 (CD74 antigen (invariant polypeptide of major histocompatibility complex, class II antigen-associated)): experiment (PMID 34301765)
- Cd79a (CD79A antigen (immunoglobulin-associated alpha)): experiment (PMID 34301765)
- Cd79b (CD79B antigen): experiment (PMID 34301765)
- Ebl1: experiment (PMID 34301765)
- Igic3: experiment (PMID 34301765)
- Igiv1: experiment (PMID 34301765)
- Ly6d (lymphocyte antigen 6 family member D): experiment (PMID 34301765)
- Ms4a1 (membrane-spanning 4-domains, subfamily A, member 1): experiment (PMID 34301765)
- Mzb1 (marginal zone B and B1 cell-specific protein 1): experiment (PMID 34301765)
- Vpreb3 (V-set pre-B cell surrogate light chain 3): experiment (PMID 34301765)

Cell type: B cell, Meninge
Cell Ontology: CL:0000236
Papers: Single-cell atlas reveals meningeal leukocyte heterogeneity in the developing mouse brain. Genes & development 2021 (PMID 34301765)
